Organism: Homo sapiens
Source: DoRothEA
Confidence scale: A (highest, curated) to E (lowest, predicted from motifs or co-expression)

Confidence C, negative mode of regulation (1):
- SOST (sclerostin)

Confidence C, positive mode of regulation (101):
- QTMAN (queuosine-tRNA mannosyltransferase)
- BLK (BLK proto-oncogene, Src family tyrosine kinase)
- MBNL1 (muscleblind like splicing regulator 1)
- ARHGAP42 (Rho GTPase activating protein 42)
- PHTF2 (putative homeodomain transcription factor 2)
- PIK3AP1 (phosphoinositide-3-kinase adaptor protein 1)
- MEF2D (myocyte enhancer factor 2D)
- SLC2A4 (solute carrier family 2 member 4)
- ERCC1 (ERCC excision repair 1, endonuclease non-catalytic subunit)
- GOLIM4 (golgi integral membrane protein 4)
- SLC12A8 (solute carrier family 12 member 8)
- NIN (ninein)
- JMJD1C (jumonji domain containing 1C)
- ST6GAL1 (ST6 beta-galactoside alpha-2,6-sialyltransferase 1)
- MSN (moesin)
- DAAM1 (dishevelled associated activator of morphogenesis 1)
- TRIO (trio Rho guanine nucleotide exchange factor)
- SIPA1L1 (signal induced proliferation associated 1 like 1)
- CDYL (chromodomain Y like)
- NIBAN1 (niban apoptosis regulator 1)
- LMNA (lamin A/C)
- PLCL2 (phospholipase C like 2)
- LRCH1 (leucine rich repeats and calponin homology domain containing 1)
- XYLT1 (xylosyltransferase 1)
- LTBP1 (latent transforming growth factor beta binding protein 1)
- ATF3 (activating transcription factor 3)
- PEAK1 (pseudopodium enriched atypical kinase 1)
- EEA1 (early endosome antigen 1)
- MACF1 (microtubule actin crosslinking factor 1)
- TJP2 (tight junction protein 2)
- PRKCE (protein kinase C epsilon)
- MYLK (myosin light chain kinase)
- BCAS3 (BCAS3 microtubule associated cell migration factor)
- PICALM (phosphatidylinositol binding clathrin assembly protein)
- FCHSD2 (FCH and double SH3 domains 2)
- MB (myoglobin)
- KDM4C (lysine demethylase 4C)
- TNRC6B (trinucleotide repeat containing adaptor 6B)
- STARD13 (StAR related lipid transfer domain containing 13)
- NCOA3 (nuclear receptor coactivator 3)
- HDAC9 (histone deacetylase 9)
- DST (dystonin)
- LHFPL2 (LHFPL tetraspan subfamily member 2)
- MYH9 (myosin heavy chain 9)
- HIVEP2 (HIVEP zinc finger 2)
- SYNE1 (spectrin repeat containing nuclear envelope protein 1)
- KLF2 (KLF transcription factor 2)
- AFAP1 (actin filament associated protein 1)
- ARHGAP24 (Rho GTPase activating protein 24)
- ARHGEF3 (Rho guanine nucleotide exchange factor 3)
- RBPJ (recombination signal binding protein for immunoglobulin kappa J region)
- FBXW11 (F-box and WD repeat domain containing 11)
- PRDM2 (PR/SET domain 2)
- UTRN (utrophin)
- HMGB1 (high mobility group box 1)
- NEDD9 (neural precursor cell expressed, developmentally down-regulated 9)
- NCOA7 (nuclear receptor coactivator 7)
- KLF6 (KLF transcription factor 6)
- CAB39 (calcium binding protein 39)
- KLF9 (KLF transcription factor 9)
- SASH1 (SAM and SH3 domain containing 1)
- PAM (peptidylglycine alpha-amidating monooxygenase)
- ZEB1 (zinc finger E-box binding homeobox 1)
- AKAP6 (A-kinase anchoring protein 6)
- UVRAG (UV radiation resistance associated)
- METTL8 (methyltransferase 8, tRNA N3-cytidine)
- ITPR1 (inositol 1,4,5-trisphosphate receptor type 1)
- ARHGEF12 (Rho guanine nucleotide exchange factor 12)
- ITGB1 (integrin subunit beta 1)
- CDC42EP3 (CDC42 effector protein 3)
- PALLD (palladin, cytoskeletal associated protein)
- RAB11FIP1 (RAB11 family interacting protein 1)
- NEK6 (NIMA related kinase 6)
- DMD (dystrophin)
- JUN (Jun proto-oncogene, AP-1 transcription factor subunit)
- RIN2 (Ras and Rab interactor 2)
- TBL1XR1 (TBL1X/Y related 1)
- CHD9 (chromodomain helicase DNA binding protein 9)
- KIAA1217 (KIAA1217)
- RABGAP1L (RAB GTPase activating protein 1 like)
- NUMB (NUMB endocytic adaptor protein)
- ZNF385B (zinc finger protein 385B)
- ASAP1 (ArfGAP with SH3 domain, ankyrin repeat and PH domain 1)
- NEK7 (NIMA related kinase 7)
- SCHIP1 (schwannomin interacting protein 1)
- SVIL (supervillin)
- IPCEF1 (interaction protein for cytohesin exchange factors 1)
- RIPOR2 (RHO family interacting cell polarization regulator 2)
- TCF4 (transcription factor 4)
- MEF2C (myocyte enhancer factor 2C)
- UST (uronyl 2-sulfotransferase)
- ERC1 (ELKS/RAB6-interacting/CAST family member 1)
- ARHGAP10 (Rho GTPase activating protein 10)
- CRIM1 (cysteine rich transmembrane BMP regulator 1)
- PLB1 (phospholipase B1)
- EFR3A (EFR3 homolog A)
- RGS3 (regulator of G protein signaling 3)
- NFATC2 (nuclear factor of activated T cells 2)
- WWTR1 (WW domain containing transcription regulator 1)
- SAMD4A (sterile alpha motif domain containing 4A)
- PTK2 (protein tyrosine kinase 2)

Transcription factor: MEF2A (myocyte enhancer factor 2A)
